Cell type: Red cells, Lung
Species: Homo sapiens
Database: singleCellBase
Subtypes: Red blood cells
Papers: Single-cell transcriptome and antigen-immunoglobin analysis reveals the diversity of B cells in non-small cell lung cancer
Tissue: Lung

Markers, PMID 32580738 (2):
HBA1 HBB
